Organism: Homo sapiens
Source: miEAA, GO Annotations indirect mature

microRNAs (543):
hsa-miR-26b-5p, hsa-miR-1284, hsa-miR-192-3p, hsa-miR-378j, hsa-miR-4726-3p, hsa-miR-33a-5p, hsa-miR-298, hsa-miR-877-5p, hsa-miR-4668-5p, hsa-miR-541-3p, hsa-miR-584-3p, hsa-miR-661, hsa-miR-4269, hsa-miR-6807-5p, hsa-miR-17-3p, hsa-miR-133a-3p, hsa-miR-676-3p, hsa-miR-556-5p, hsa-miR-3157-3p, hsa-miR-2355-3p, hsa-miR-615-3p, hsa-miR-4505, hsa-miR-6840-3p, hsa-miR-4733-5p, hsa-miR-4739,
hsa-miR-4290, hsa-miR-766-3p, hsa-miR-4509, hsa-miR-4722-5p, hsa-miR-6513-3p, hsa-miR-4755-5p, hsa-miR-491-5p, hsa-miR-4659b-3p, hsa-miR-887-5p, hsa-miR-6512-3p, hsa-miR-5588-3p, hsa-miR-4662b, hsa-miR-6083, hsa-miR-181b-5p, hsa-miR-1298-3p, hsa-miR-3914, hsa-miR-616-5p, hsa-miR-6754-3p, hsa-miR-421, hsa-miR-505-3p, hsa-miR-23b-3p, hsa-miR-6828-5p, hsa-miR-490-3p, hsa-miR-6768-5p, hsa-miR-6769a-5p,
hsa-miR-3689b-3p, hsa-miR-30c-5p, hsa-miR-7703, hsa-miR-380-5p, hsa-miR-6852-3p, hsa-miR-4647, hsa-miR-92b-3p, hsa-miR-4662a-5p, hsa-miR-644a, hsa-miR-4684-5p, hsa-miR-557, hsa-miR-1237-3p, hsa-miR-216b-3p, hsa-miR-20b-3p, hsa-miR-3611, hsa-miR-507, hsa-miR-2276-5p, hsa-miR-5196-5p, hsa-miR-6500-3p, hsa-miR-1248, hsa-miR-4302, hsa-miR-96-3p, hsa-miR-384, hsa-miR-548az-5p, hsa-miR-10b-3p,
hsa-miR-215-5p, hsa-miR-221-5p, hsa-miR-147a, hsa-miR-885-3p, hsa-miR-19b-3p, hsa-miR-4279, hsa-miR-6126, hsa-miR-545-3p, hsa-miR-4492, hsa-miR-5682, hsa-miR-6801-5p, hsa-miR-3179, hsa-miR-548o-3p, hsa-miR-4683, hsa-miR-3124-3p, hsa-miR-124-3p, hsa-miR-4649-3p, hsa-miR-8089, hsa-miR-203a-3p, hsa-miR-6746-5p, hsa-miR-6864-5p, hsa-miR-1324, hsa-miR-548t-5p, hsa-miR-4510, hsa-miR-501-5p,
hsa-miR-4324, hsa-miR-518a-5p, hsa-miR-508-5p, hsa-miR-7160-5p, hsa-miR-510-5p, hsa-miR-377-5p, hsa-miR-4667-5p, hsa-miR-373-5p, hsa-miR-3925-5p, hsa-miR-3929, hsa-miR-423-5p, hsa-miR-4277, hsa-miR-765, hsa-miR-450a-1-3p, hsa-miR-6839-5p, hsa-miR-8066, hsa-miR-1273h-5p, hsa-miR-377-3p, hsa-miR-6776-5p, hsa-miR-4732-3p, hsa-miR-585-5p, hsa-miR-18a-3p, hsa-miR-153-5p, hsa-miR-7112-3p, hsa-miR-939-5p,
hsa-miR-1243, hsa-miR-938, hsa-miR-3689a-3p, hsa-miR-1827, hsa-miR-6782-3p, hsa-miR-3685, hsa-miR-1229-3p, hsa-miR-148a-5p, hsa-miR-892c-5p, hsa-miR-6880-5p, hsa-miR-181a-5p, hsa-miR-6785-5p, hsa-miR-6794-3p, hsa-miR-6868-5p, hsa-miR-4418, hsa-miR-29b-1-5p, hsa-miR-4452, hsa-miR-6830-5p, hsa-miR-92a-3p, hsa-miR-129-1-3p, hsa-miR-595, hsa-miR-1233-3p, hsa-miR-6838-3p, hsa-miR-296-5p, hsa-miR-6769b-5p,
hsa-miR-6086, hsa-miR-5690, hsa-miR-197-3p, hsa-miR-7704, hsa-miR-941, hsa-miR-500a-5p, hsa-miR-3126-5p, hsa-miR-1343-5p, hsa-miR-4433a-3p, hsa-miR-455-3p, hsa-miR-578, hsa-miR-3664-3p, hsa-miR-8485, hsa-miR-145-3p, hsa-miR-4659a-3p, hsa-miR-652-3p, hsa-miR-5006-3p, hsa-miR-3189-5p, hsa-miR-4663, hsa-miR-4803, hsa-miR-4255, hsa-miR-1285-3p, hsa-miR-4729, hsa-miR-7159-5p, hsa-miR-663a,
hsa-miR-6875-5p, hsa-miR-211-3p, hsa-miR-138-5p, hsa-miR-6088, hsa-miR-6851-5p, hsa-miR-4756-5p, hsa-miR-6776-3p, hsa-miR-5100, hsa-miR-4685-5p, hsa-miR-4498, hsa-miR-548ap-3p, hsa-miR-4700-5p, hsa-miR-6849-3p, hsa-miR-2861, hsa-miR-6751-3p, hsa-miR-5197-5p, hsa-miR-4493, hsa-miR-190a-3p, hsa-miR-4646-3p, hsa-miR-4437, hsa-miR-3150a-3p, hsa-miR-19a-3p, hsa-miR-4307, hsa-miR-4316, hsa-miR-6771-5p,
hsa-miR-6868-3p, hsa-miR-6895-5p, hsa-miR-1305, hsa-miR-6892-3p, hsa-miR-605-3p, hsa-miR-6788-5p, hsa-miR-1976, hsa-miR-4676-5p, hsa-miR-4645-5p, hsa-miR-6134, hsa-miR-936, hsa-miR-3529-3p, hsa-miR-1247-3p, hsa-miR-544b, hsa-miR-335-3p, hsa-miR-548ay-3p, hsa-miR-23a-3p, hsa-miR-128-3p, hsa-miR-1238-5p, hsa-miR-3911, hsa-miR-8073, hsa-miR-6720-5p, hsa-miR-450b-5p, hsa-miR-1226-5p, hsa-miR-6760-5p,
hsa-miR-326, hsa-miR-4769-5p, hsa-miR-548a-3p, hsa-miR-873-5p, hsa-miR-6763-5p, hsa-let-7b-5p, hsa-miR-6516-5p, hsa-miR-3165, hsa-miR-185-3p, hsa-miR-363-5p, hsa-miR-511-3p, hsa-miR-3924, hsa-miR-6129, hsa-miR-129-5p, hsa-miR-4426, hsa-miR-567, hsa-miR-548as-3p, hsa-miR-4421, hsa-miR-328-3p, hsa-miR-5001-5p, hsa-miR-412-3p, hsa-miR-148b-3p, hsa-miR-1910-3p, hsa-miR-877-3p, hsa-miR-135a-3p,
hsa-miR-4747-5p, hsa-miR-620, hsa-miR-374b-3p, hsa-miR-3614-5p, hsa-miR-561-5p, hsa-miR-526b-5p, hsa-miR-21-3p, hsa-miR-4639-3p, hsa-miR-4793-3p, hsa-miR-3975, hsa-miR-551b-5p, hsa-miR-603, hsa-miR-7157-5p, hsa-miR-6513-5p, hsa-miR-876-5p, hsa-miR-6771-3p, hsa-miR-6720-3p, hsa-miR-6764-5p, hsa-miR-7-5p, hsa-miR-4768-3p, hsa-miR-6837-5p, hsa-miR-759, hsa-miR-361-5p, hsa-miR-7113-5p, hsa-miR-6808-5p,
hsa-miR-6883-5p, hsa-miR-223-5p, hsa-miR-570-3p, hsa-miR-140-3p, hsa-miR-181c-5p, hsa-miR-7114-3p, hsa-miR-4673, hsa-miR-6499-3p, hsa-miR-4478, hsa-miR-4770, hsa-miR-92a-2-5p, hsa-miR-1271-5p, hsa-miR-18b-3p, hsa-miR-129-2-3p, hsa-miR-3680-3p, hsa-miR-3613-3p, hsa-miR-574-5p, hsa-miR-3167, hsa-miR-6837-3p, hsa-miR-4311, hsa-miR-4802-3p, hsa-miR-192-5p, hsa-miR-3622b-5p, hsa-miR-563, hsa-miR-1321,
hsa-miR-452-3p, hsa-miR-6799-5p, hsa-miR-6827-3p, hsa-miR-371a-5p, hsa-miR-3646, hsa-miR-3121-5p, hsa-miR-3188, hsa-miR-122-3p, hsa-miR-650, hsa-miR-20a-5p, hsa-miR-342-3p, hsa-miR-1270, hsa-miR-1180-5p, hsa-miR-378g, hsa-miR-340-3p, hsa-miR-6778-3p, hsa-miR-2116-3p, hsa-miR-339-5p, hsa-miR-548t-3p, hsa-miR-33b-5p, hsa-miR-6731-5p, hsa-miR-874-5p, hsa-miR-3166, hsa-miR-93-3p, hsa-miR-29b-3p,
hsa-miR-548aa, hsa-miR-658, hsa-miR-1290, hsa-miR-510-3p, hsa-miR-4758-5p, hsa-miR-548at-3p, hsa-miR-205-3p, hsa-miR-4731-5p, hsa-miR-5703, hsa-miR-196a-3p, hsa-miR-548f-3p, hsa-miR-652-5p, hsa-miR-1-3p, hsa-miR-451b, hsa-miR-762, hsa-miR-324-3p, hsa-miR-143-5p, hsa-miR-548az-3p, hsa-miR-7847-3p, hsa-miR-642a-5p, hsa-miR-5586-3p, hsa-miR-6780a-5p, hsa-miR-654-5p, hsa-miR-509-5p, hsa-miR-7160-3p,
hsa-miR-4654, hsa-miR-1277-5p, hsa-miR-182-5p, hsa-miR-320a-3p, hsa-miR-944, hsa-miR-6823-5p, hsa-miR-4480, hsa-miR-6884-5p, hsa-miR-6875-3p, hsa-miR-5582-5p, hsa-miR-27a-3p, hsa-miR-98-5p, hsa-miR-216a-3p, hsa-miR-4747-3p, hsa-miR-6715b-5p, hsa-miR-372-5p, hsa-miR-4722-3p, hsa-miR-30c-2-3p, hsa-miR-4695-3p, hsa-miR-6732-3p, hsa-miR-8085, hsa-miR-5008-5p, hsa-miR-6825-5p, hsa-miR-186-5p, hsa-miR-29a-3p,
hsa-miR-204-3p, hsa-miR-501-3p, hsa-miR-539-5p, hsa-miR-4755-3p, hsa-miR-3187-5p, hsa-miR-4446-5p, hsa-miR-4325, hsa-miR-3681-3p, hsa-miR-3122, hsa-miR-485-5p, hsa-miR-6727-3p, hsa-miR-10a-5p, hsa-miR-4705, hsa-miR-30b-3p, hsa-miR-1915-3p, hsa-miR-665, hsa-miR-454-3p, hsa-miR-4434, hsa-miR-6787-5p, hsa-miR-4524a-3p, hsa-miR-506-5p, hsa-miR-5582-3p, hsa-miR-335-5p, hsa-miR-3192-5p, hsa-miR-24-3p,
hsa-miR-6779-5p, hsa-miR-4738-5p, hsa-miR-509-3-5p, hsa-miR-4531, hsa-miR-6745, hsa-miR-484, hsa-miR-4717-5p, hsa-miR-6775-5p, hsa-miR-607, hsa-miR-142-3p, hsa-miR-4695-5p, hsa-miR-5011-5p, hsa-miR-5009-3p, hsa-miR-4706, hsa-miR-34c-5p, hsa-miR-7106-3p, hsa-miR-191-5p, hsa-miR-6851-3p, hsa-miR-4438, hsa-miR-183-3p, hsa-miR-7851-3p, hsa-miR-4728-5p, hsa-miR-1286, hsa-miR-10b-5p, hsa-miR-575,
hsa-miR-4778-3p, hsa-miR-3182, hsa-miR-619-5p, hsa-miR-30d-5p, hsa-miR-25-3p, hsa-miR-4708-5p, hsa-miR-6834-5p, hsa-miR-181d-5p, hsa-miR-6727-5p, hsa-miR-6074, hsa-miR-502-3p, hsa-miR-5090, hsa-miR-8064, hsa-miR-34b-3p, hsa-miR-22-3p, hsa-miR-143-3p, hsa-miR-6747-3p, hsa-miR-4646-5p, hsa-miR-494-3p, hsa-miR-3162-5p, hsa-miR-6867-5p, hsa-miR-874-3p, hsa-miR-9-3p, hsa-miR-3175, hsa-miR-629-3p,
hsa-miR-3689d, hsa-miR-513a-5p, hsa-miR-4481, hsa-miR-205-5p, hsa-miR-7515, hsa-miR-3612, hsa-miR-4653-3p, hsa-miR-4486, hsa-miR-6881-3p, hsa-miR-126-3p, hsa-miR-96-5p, hsa-miR-32-5p, hsa-miR-4508, hsa-miR-3909, hsa-miR-4516, hsa-miR-4252, hsa-miR-4749-5p, hsa-miR-6893-5p, hsa-miR-6857-5p, hsa-miR-4450, hsa-miR-5699-3p, hsa-miR-26a-5p, hsa-miR-5787, hsa-miR-1292-3p, hsa-miR-3691-3p,
hsa-miR-527, hsa-miR-6781-5p, hsa-miR-149-3p, hsa-miR-183-5p, hsa-miR-6734-5p, hsa-miR-1908-5p, hsa-miR-210-3p, hsa-miR-548e-3p, hsa-miR-6860, hsa-miR-1289, hsa-miR-1913, hsa-miR-27b-5p, hsa-miR-130b-5p, hsa-miR-4643, hsa-miR-1199-5p, hsa-miR-548ar-3p, hsa-miR-106a-3p, hsa-miR-297, hsa-miR-7977, hsa-miR-548aw, hsa-miR-4310, hsa-miR-5000-5p, hsa-miR-3942-3p, hsa-miR-5571-3p, hsa-miR-483-3p,
hsa-miR-5693, hsa-miR-4745-5p, hsa-miR-30c-1-3p, hsa-miR-149-5p, hsa-miR-6858-3p, hsa-miR-6511a-5p, hsa-miR-4750-3p, hsa-miR-1200, hsa-miR-7106-5p, hsa-miR-6127, hsa-miR-6133, hsa-miR-4284, hsa-miR-5587-5p, hsa-miR-4328, hsa-miR-371b-5p, hsa-miR-2114-5p, hsa-miR-4789-3p, hsa-miR-2467-3p, hsa-miR-4257, hsa-miR-6506-5p, hsa-miR-3689c, hsa-miR-593-5p, hsa-miR-940, hsa-miR-5584-3p, hsa-miR-939-3p,
hsa-miR-4797-5p, hsa-miR-6089, hsa-miR-5189-5p, hsa-miR-6871-3p, hsa-miR-218-5p, hsa-miR-6130, hsa-miR-2467-5p, hsa-miR-27b-3p, hsa-miR-122b-3p, hsa-miR-29c-3p, hsa-miR-612, hsa-miR-3913-5p, hsa-miR-124-5p, hsa-miR-1323, hsa-miR-125a-3p, hsa-miR-6715a-3p, hsa-miR-548c-3p, hsa-miR-4635

microRNA set: regulation of G protein-coupled receptor signaling pathway (GO:0008277)
